# GOMF_METHYLUMBELLIFERYL_ACETATE_DEACETYLASE_ACTIVITY

Organism: Mus musculus
Source: MSigDB 2026.2.Mm, GO molecular function

methylumbelliferyl-acetate deacetylase activity

Members (15):
Ces1h, Ces2f, Ces2a, Ces2c, Ces1d, Ces2h, Ces1c, Ces1a, Ces1b, Ces1f, Ces2e, Ces2b, Ces2g, Ces1e, Ces1g

Exact source: GO:0047374
